Organism: Caenorhabditis elegans
Source: WormBase phenotype annotations

Genes whose perturbation gives this phenotype (3):
- ceh-34 (Homeobox protein ceh-34): (RNAi) WBPaper00033137
- eya-1 (Protein phosphatase eya-1): (allele) WBPaper00026796; (RNAi) WBPaper00026796
- vab-3 (Paired box protein 6 homolog): (allele) WBPaper00026796

Phenotype: anterior body morphology variant
Animals exhibit variations in the form, structure or composition of the anatomy contained in the anterior region, compared to control animals.
Identifier: WBPhenotype:0000792
Synonyms: anterior region morphology variant
Parent terms: is a body morphology variant; is a body axis morphology variant
